Organism: Xenopus tropicalis
Source: Gene Ontology annotations
Aspect: molecular function
Evidence codes: IBA biological aspect of ancestor

Genes annotated directly (1):
- nat10 (N-acetyltransferase 10 (GCN5-related)): enables, IBA

GO term: 18S rRNA cytidine N-acetyltransferase activity
Catalysis of the reaction: a cytidine in 18S rRNA + acetyl-CoA + ATP + H2O = an N(4)-acetylcytidine in 18S rRNA + ADP + phosphate + CoA + H+.
Identifier: GO:1990883
Parent terms: is a N-acetyltransferase activity; is a catalytic activity, acting on a rRNA
